Organism: Homo sapiens
Source: miEAA, GO Annotations indirect mature

microRNAs (166):
hsa-miR-103a-3p, hsa-miR-105-5p, hsa-miR-106a-3p, hsa-miR-106a-5p, hsa-miR-106b-3p, hsa-miR-106b-5p, hsa-miR-107, hsa-miR-10a-5p, hsa-miR-10b-5p, hsa-miR-124-3p, hsa-miR-1250-3p, hsa-miR-1273h-5p, hsa-miR-128-3p, hsa-miR-1287-5p, hsa-miR-130a-3p, hsa-miR-130a-5p, hsa-miR-130b-3p, hsa-miR-141-3p, hsa-miR-142-5p, hsa-miR-144-3p, hsa-miR-149-3p, hsa-miR-152-3p, hsa-miR-153-3p, hsa-miR-155-3p, hsa-miR-155-5p,
hsa-miR-17-3p, hsa-miR-17-5p, hsa-miR-181a-5p, hsa-miR-181b-5p, hsa-miR-181c-5p, hsa-miR-182-5p, hsa-miR-18a-5p, hsa-miR-190b-5p, hsa-miR-193a-3p, hsa-miR-193b-3p, hsa-miR-194-3p, hsa-miR-19a-3p, hsa-miR-19b-3p, hsa-miR-200a-3p, hsa-miR-200a-5p, hsa-miR-200c-3p, hsa-miR-200c-5p, hsa-miR-205-5p, hsa-miR-20a-3p, hsa-miR-20a-5p, hsa-miR-20b-5p, hsa-miR-21-3p, hsa-miR-21-5p, hsa-miR-214-3p, hsa-miR-214-5p,
hsa-miR-216a-5p, hsa-miR-216b-3p, hsa-miR-217-5p, hsa-miR-219a-5p, hsa-miR-22-3p, hsa-miR-221-3p, hsa-miR-222-3p, hsa-miR-23a-3p, hsa-miR-23b-3p, hsa-miR-25-3p, hsa-miR-26a-1-3p, hsa-miR-26a-2-3p, hsa-miR-26a-5p, hsa-miR-26b-5p, hsa-miR-298, hsa-miR-29a-3p, hsa-miR-29a-5p, hsa-miR-29b-3p, hsa-miR-29c-3p, hsa-miR-301a-3p, hsa-miR-301a-5p, hsa-miR-301b-3p, hsa-miR-302a-3p, hsa-miR-30a-3p, hsa-miR-30b-3p,
hsa-miR-30c-1-3p, hsa-miR-30c-2-3p, hsa-miR-30d-3p, hsa-miR-30e-3p, hsa-miR-3144-3p, hsa-miR-32-5p, hsa-miR-3201, hsa-miR-320a-3p, hsa-miR-330-3p, hsa-miR-34a-3p, hsa-miR-3652, hsa-miR-3658, hsa-miR-3671, hsa-miR-3677-5p, hsa-miR-3689a-3p, hsa-miR-3689b-3p, hsa-miR-3689c, hsa-miR-370-5p, hsa-miR-3714, hsa-miR-376a-5p, hsa-miR-377-3p, hsa-miR-382-5p, hsa-miR-383-3p, hsa-miR-3910, hsa-miR-3926,
hsa-miR-425-5p, hsa-miR-4272, hsa-miR-4276, hsa-miR-429, hsa-miR-4328, hsa-miR-4430, hsa-miR-4445-5p, hsa-miR-4505, hsa-miR-4653-3p, hsa-miR-4728-5p, hsa-miR-4782-3p, hsa-miR-4791, hsa-miR-486-5p, hsa-miR-492, hsa-miR-494-3p, hsa-miR-494-5p, hsa-miR-506-3p, hsa-miR-508-3p, hsa-miR-518c-3p, hsa-miR-519a-3p, hsa-miR-519c-3p, hsa-miR-519d-3p, hsa-miR-520d-5p, hsa-miR-524-5p, hsa-miR-543,
hsa-miR-548ac, hsa-miR-548as-3p, hsa-miR-548av-3p, hsa-miR-548bb-3p, hsa-miR-548d-3p, hsa-miR-548h-3p, hsa-miR-548s, hsa-miR-548z, hsa-miR-5581-3p, hsa-miR-5693, hsa-miR-5787, hsa-miR-603, hsa-miR-607, hsa-miR-6074, hsa-miR-638, hsa-miR-6512-5p, hsa-miR-6514-3p, hsa-miR-652-5p, hsa-miR-6766-3p, hsa-miR-6779-5p, hsa-miR-6780a-5p, hsa-miR-6785-5p, hsa-miR-6788-5p, hsa-miR-6799-5p, hsa-miR-6811-3p,
hsa-miR-6826-5p, hsa-miR-6842-3p, hsa-miR-6883-5p, hsa-miR-7-5p, hsa-miR-7106-5p, hsa-miR-718, hsa-miR-744-3p, hsa-miR-7853-5p, hsa-miR-7856-5p, hsa-miR-7977, hsa-miR-8485, hsa-miR-889-5p, hsa-miR-92a-1-5p, hsa-miR-92a-3p, hsa-miR-92b-3p, hsa-miR-93-5p

microRNA set: Schmidt-Lanterman incisure (GO:0043220)
